# Refractory Anemia With Excess Blasts

Organism: Homo sapiens
Source: Harmonizome dataset DisGeNET Gene-Disease Associations
Set type: disease
Association: gene-disease associations curated from genetic association studies
Measurement: genetic association by data aggregation from genome-wide association and other genetic association studies

Refractory anemia with excess blasts I and II.. A myelodysplastic syndrome characterized by the presence of 5-19% myeloblasts in the bone marrow or 2-19% blasts in the peripheral blood. It includes two categories: RAEB-1and RAEB-2. Cases with significant bone marrow reticulin fibrosis are called RAEB with fibrosis. (Experimental Factor Ontology, EFO_0003811)

Genes (83):
- ABCB7 (ATP binding cassette subfamily B member 7)
- ACHE (acetylcholinesterase (Yt blood group))
- ACSL5 (acyl-CoA synthetase long chain family member 5)
- ACSL6 (acyl-CoA synthetase long chain family member 6)
- AKAP12 (A-kinase anchoring protein 12)
- ALAD (aminolevulinate dehydratase)
- ALAS2 (5'-aminolevulinate synthase 2)
- AR (androgen receptor)
- ASXL1 (ASXL transcriptional regulator 1)
- ATAD1 (ATPase family AAA domain containing 1)
- AURKB (aurora kinase B)
- BCHE (butyrylcholinesterase)
- BCL2 (BCL2 apoptosis regulator)
- BCR (BCR activator of RhoGEF and GTPase)
- CBL (Cbl proto-oncogene)
- CCR7 (C-C motif chemokine receptor 7)
- CD34 (CD34 molecule)
- CD55 (CD55 molecule (Cromer blood group))
- CD59 (CD59 molecule (CD59 blood group))
- CDK13 (cyclin dependent kinase 13)
- CDKN2B (cyclin dependent kinase inhibitor 2B)
- CHEK1 (checkpoint kinase 1)
- CHEK2 (checkpoint kinase 2)
- CIP2A (cellular inhibitor of PP2A)
- CSF1 (colony stimulating factor 1)
- CSF1R (colony stimulating factor 1 receptor)
- CSF3 (colony stimulating factor 3)
- CXCR4 (C-X-C motif chemokine receptor 4)
- DERL1 (derlin 1)
- DLK1 (delta like non-canonical Notch ligand 1)
- DNMT3A (DNA methyltransferase 3 alpha)
- EPO (erythropoietin)
- EPOR (erythropoietin receptor)
- ERBB3 (erb-b2 receptor tyrosine kinase 3)
- ETV6 (ETS variant transcription factor 6)
- F2R (coagulation factor II thrombin receptor)
- FANCB (FA complementation group B)
- FLT3 (fms related receptor tyrosine kinase 3)
- FOXP3 (forkhead box P3)
- FTMT (ferritin mitochondrial)
- GATA2 (GATA binding protein 2)
- GDF15 (growth differentiation factor 15)
- HAMP (hepcidin antimicrobial peptide)
- HLA-DRB1 (major histocompatibility complex, class II, DR beta 1)
- HPSE2 (heparanase 2 (inactive))
- HSPA9 (heat shock protein family A (Hsp70) member 9)
- IL3 (interleukin 3)
- ILDR1 (immunoglobulin like domain containing receptor 1)
- ITGA2B (integrin subunit alpha 2b)
- JAK2 (Janus kinase 2)
- KMT2A (lysine methyltransferase 2A)
- LOC102724594 (U2 small nuclear RNA auxiliary factor 1 like 5)
- MCL1 (MCL1 apoptosis regulator, BCL2 family member)
- MECOM (MDS1 and EVI1 complex locus)
- MOGS (mannosyl-oligosaccharide glucosidase)
- MPL (MPL proto-oncogene, thrombopoietin receptor)
- NCAM1 (neural cell adhesion molecule 1)
- NPM1 (nucleophosmin 1)
- NRAS (NRAS proto-oncogene, GTPase)
- NSD1 (nuclear receptor binding SET domain protein 1)
- PAFAH1B1 (platelet activating factor acetylhydrolase 1b regulatory subunit 1)
- POU2AF1 (POU class 2 homeobox associating factor 1)
- RAP1GAP (RAP1 GTPase activating protein)
- RARS1 (arginyl-tRNA synthetase 1)
- RB1 (RB transcriptional corepressor 1)
- RUNX1 (RUNX family transcription factor 1)
- SF3B1 (splicing factor 3b subunit 1)
- SLC25A37 (solute carrier family 25 member 37)
- SLC25A38 (solute carrier family 25 member 38)
- SLU7 (spliceosome associated SLU7)
- SPN (sialophorin)
- SRSF2 (serine and arginine rich splicing factor 2)
- TET2 (tet methylcytosine dioxygenase 2)
- THPO (thrombopoietin)
- THY1 (Thy-1 cell surface antigen)
- TNF (tumor necrosis factor)
- TP53 (tumor protein p53)
- TWIST1 (twist family bHLH transcription factor 1)
- U2AF1 (U2 small nuclear RNA auxiliary factor 1)
- USP42 (ubiquitin specific peptidase 42)
- VEGFA (vascular endothelial growth factor A)
- YBX1 (Y-box binding protein 1)
- YWHAE (tyrosine 3-monooxygenase/tryptophan 5-monooxygenase activation protein epsilon)

Link: https://www.disgenet.org/browser/0/1/0/C1264195
